Organism: Homo sapiens
Source: Enrichr library lncHUB lncRNA Co-Expression
Set type: genes whose expression correlates most with the named gene across public RNA-seq samples
Resource: https://amp.pharm.mssm.edu/lnchub/

Genes (100):
- AFAP1L2 (actin filament associated protein 1 like 2)
- AK1 (adenylate kinase 1)
- ANKS6 (ankyrin repeat and sterile alpha motif domain containing 6)
- APLP2 (amyloid beta precursor like protein 2)
- ARMCX2 (armadillo repeat containing X-linked 2)
- ARMCX3 (armadillo repeat containing X-linked 3)
- ARMCX6 (armadillo repeat containing X-linked 6)
- ATP13A4 (ATPase 13A4)
- BMAL1 (basic helix-loop-helix ARNT like 1)
- CITED1 (Cbp/p300 interacting transactivator with ED-rich tail 1)
- CLIC3 (CLIC family member 3)
- CLIP4 (CAP-Gly domain containing linker protein family member 4)
- CRYGN (crystallin gamma N)
- CST6 (cystatin E/M)
- CTNNAL1 (catenin alpha like 1)
- CTSB (cathepsin B)
- DAPK2 (death associated protein kinase 2)
- DCSTAMP (dendrocyte expressed seven transmembrane protein)
- DHRS3 (dehydrogenase/reductase 3)
- DOCK9 (dedicator of cytokinesis 9)
- DRC11 (dynein regulatory complex subunit 11)
- DTX4 (deltex E3 ubiquitin ligase 4)
- DUOX1 (dual oxidase 1)
- DUOXA1 (dual oxidase maturation factor 1)
- DUSP6 (dual specificity phosphatase 6)
- ECE1 (endothelin converting enzyme 1)
- ECRG4 (ECRG4 augurin precursor)
- ENTPD1 (ectonucleoside triphosphate diphosphohydrolase 1)
- EPHA4 (EPH receptor A4)
- FOXE1 (forkhead box E1)
- FRMD3 (FERM domain containing 3)
- FSCN2 (fascin actin-bundling protein 2, retinal)
- GABRB2 (gamma-aminobutyric acid type A receptor subunit beta2)
- HHEX (hematopoietically expressed homeobox)
- HIRA (histone cell cycle regulator)
- IGSF1 (immunoglobulin superfamily member 1)
- INHBB (inhibin subunit beta B)
- INPP5K (inositol polyphosphate-5-phosphatase K)
- ISCA2 (iron-sulfur cluster assembly 2)
- ITGA9 (integrin subunit alpha 9)
- KCNJ16 (potassium inwardly rectifying channel subfamily J member 16)
- KIAA1217 (KIAA1217)
- LCA5 (lebercilin LCA5)
- LCN10 (lipocalin 10)
- LCN12 (lipocalin 12)
- LCN6 (lipocalin 6)
- LINC02881 (long independently transcribed non-coding RNA 2881)
- LMO3 (LIM domain only 3)
- LONRF2 (LON peptidase N-terminal domain and ring finger 2)
- LPAR5 (lysophosphatidic acid receptor 5)
- LRP5L (LDL receptor related protein 5 like (pseudogene))
- MAPKAPK3 (MAPK activated protein kinase 3)
- MFSD6L (major facilitator superfamily domain containing 6 like)
- MGAT4C (MGAT4 family member C)
- MUC15 (mucin 15, cell surface associated)
- NAB2 (NGFI-A binding protein 2)
- NKX2-1 (NK2 homeobox 1)
- NOD1 (nucleotide binding oligomerization domain containing 1)
- NPC2 (NPC intracellular cholesterol transporter 2)
- NPNT (nephronectin)
- PDE5A (phosphodiesterase 5A)
- PDLIM4 (PDZ and LIM domain 4)
- PLPP3 (phospholipid phosphatase 3)
- PNPLA5 (patatin like domain 5, triacylglycerol lipase)
- PPP1R14C (protein phosphatase 1 regulatory inhibitor subunit 14C)
- PROS1 (protein S)
- RAPGEF3 (Rap guanine nucleotide exchange factor 3)
- RGL3 (ral guanine nucleotide dissociation stimulator like 3)
- RTL4 (retrotransposon Gag like 4)
- RXRG (retinoid X receptor gamma)
- S100A13 (S100 calcium binding protein A13)
- S100A5 (S100 calcium binding protein A5)
- SDC4 (syndecan 4)
- SERGEF (secretion regulating guanine nucleotide exchange factor)
- SFTA3 (surfactant associated 3)
- SH3BGRL2 (SH3 domain binding glutamate rich protein like 2)
- SHE (Src homology 2 domain containing E)
- SHROOM4 (shroom family member 4)
- SLC17A5 (solute carrier family 17 member 5)
- SLC27A6 (solute carrier family 27 member 6)
- SNX1 (sorting nexin 1)
- SNX5 (sorting nexin 5)
- SPMIP8 (sperm microtubule inner protein 8)
- SPRING1 (SREBF pathway regulator in golgi 1)
- ST3GAL5 (ST3 beta-galactoside alpha-2,3-sialyltransferase 5)
- SYF2 (SYF2 pre-mRNA splicing factor)
- SYT12 (synaptotagmin 12)
- TCERG1L (transcription elongation regulator 1 like)
- TCTN3 (tectonic family member 3)
- TG (thyroglobulin)
- TMEM243 (transmembrane protein 243)
- TRPC5 (transient receptor potential cation channel subfamily C member 5)
- TSC22D1 (TSC22 domain family member 1)
- TSHR (thyroid stimulating hormone receptor)
- VSTM4 (V-set and transmembrane domain containing 4)
- WDR86 (WD repeat domain 86)
- ZBED2 (zinc finger BED-type containing 2)
- ZCCHC12 (zinc finger CCHC-type containing 12)
- ZNF319 (zinc finger protein 319)
- ZNF486 (zinc finger protein 486)

Set: DOCK9-DT
